# MP_ABNORMAL_HEART_VENTRICLE_WALL_THICKNESS

Organism: Mus musculus
Source: MSigDB 2026.2.Mm, Mammalian Phenotype Ontology

anomaly in the depth of the cardiac wall of the heart ventricles

Members (234):
3425401B19Rik, 5430431A17Rik, Aars1, Abl1, Ace2, Acsm1, Actn2, Adam17, Adgrg6, Adm, Adtrp, Agtr2, Alpk3, Ankle2, Anks1, Ap3m2, Arhgef17, Ascc1, Atg13, Atp1a1, Atp2a2, Baiap2, Bcl6, Bicra, Bin1,
Blvrb, Bmp10, Btbd7, Bud13, Bysl, Calr, Capn2, Casp8, Casq2, Cav1, Cav3, Cbl, Cdc42ep1, Cdk13, Cert1, Chd4, Chd7, Chfr, Cmtm3, Cmya5, Cngb3, Cnot6l, Cox14, Creld2, Crk,
Ctcf, Defb43, Des, Dhx16, Dis3l, Dkk1, Dlc1, Dmd, E2f6, Ecsit, Eftud2, Eif4h, Eloa, Emc10, Ep300, Epas1, Epo, Epor, Erbb2, Erg, Fat3, Fbxo22, Fbxo36, Fcrl6, Fendrr,
Fgf16, Fgfr2, Fkbp1a, Fkbp1b, Fnip1, Fzd8, Gab1, Gata4, Gata5, Gja1, Gpld1, Grhl2, Grk2, Gys1, Hand1, Hdac2, Hdac7, Hexim1, Hey2, Hhex, Hilpda, Hopx, Hoxa13, Hoxb4, Hspb7,
Idua, Igf2r, Igfbp3, Ighmbp2, Il6, Il6st, Iqcb1, Iqgap3, Irak4, Ism1, Itpa, Jun, Kdm6a, Klk1, Kras, Krt1, Lamp2, Lbx1, Ldb3, Lemd2, Lemd3, Leprotl1, Lmod2, Lpo, Lsm1,
Ltbp4, Mdh1, Med1, Med24, Mef2c, Memo1, Men1, Mir1a-2, Mir503hg, Mmp9, Mospd3, Mpp3, Mrgprd, Msx3, Mta1, Mthfd2, Mybpc3, Myh10, Myh11, Myh6, Ncoa6, Ncor2, Ndufa6, Nfat5, Nkx2-5,
Nos3, Nrg1, Oxa1l, Pak4, Pax3, Pdcd1, Pdgfa, Pdlim3, Pepd, Pfkfb2, Phc1, Plod2, Plvap, Pmm2, Pnmt, Pparg, Ppp1r13l, Ppp3r1, Prdm15, Prdm4, Prex2, Ptcd1, Ptcd2, Ptpn11, Raf1,
Rb1cc1, Rbm20, Rheb, Rit1, Rnf41, Rxfp3, Rxra, Ryr2, Scmh1, Scn5a, Scube3, Serac1, Sgcg, Shc1, Shroom3, Slc2a12, Slc2a4, Slc30a7, Slc38a7, Slc6a6, Slc8a1, Smad7, Smarcd3, Smtn, Sod2,
Speg, Sptbn1, Srp72, Srsf5, Synm, Tab1, Taco1, Tbx20, Tead1, Tmem138, Tnnc1, Tnni3, Tnni3k, Tonsl, Trabd2b, Trex1, Trim54, Trip11, Ttn, Txnrd2, Ucp1, Vegfa, Wdfy3, Wdr27, Xbp1,
Yipf5, Ywhae, Zdhhc16, Zfp235, Zfp595, Zfpm2, Zmpste24, Zmym6, Zswim8

Exact source: MP:0020135
